TOR signaling
Xenopus laevis, Gene Ontology annotations

The series of molecular signals mediated by TOR (Target of rapamycin) proteins, members of the phosphoinositide (PI) 3-kinase related kinase (PIKK) family that act as serine/threonine kinases in response to nutrient availability or growth factors.

Identifier: GO:0031929
Synonyms: target of rapamycin signaling pathway; target of rapamycin signalling pathway; TOR signal transduction; TOR signaling pathway; TOR signalling pathway
Parent terms: is a intracellular signal transduction
Child terms with annotated genes: TORC1 signaling (1); TORC2 signaling (4)
Aspect: biological process
Evidence codes: IEA electronic annotation; ISS sequence or structural similarity

Genes annotated directly (3):
- meak7.L (MTOR associated protein, eak-7 homolog L homeolog): acts upstream of or within, ISS
- rictor.S (RPTOR independent companion of MTOR, complex 2 S homeolog): acts upstream of or within, IEA
- rptor.L (regulatory associated protein of MTOR, complex 1 L homeolog): acts upstream of or within, IEA

Further genes annotated to more specific terms (4):
syap1.S, mapkap1.L, mapkap1.S, syap1.L
